Organism: Homo sapiens
Source: Harmonizome dataset GeneRIF Biological Term Annotations
Set type: biological term
Association: gene-biological term associations from literature-supported statements describing functions of genes
Measurement: association by literature curation

Genes (37):
- ADORA2A (adenosine A2a receptor)
- ADORA3 (adenosine A3 receptor)
- AGTR1 (angiotensin II receptor type 1)
- APOE (apolipoprotein E)
- CACNA1A (calcium voltage-gated channel subunit alpha1 A)
- CACNA1H (calcium voltage-gated channel subunit alpha1 H)
- CDKL5 (cyclin dependent kinase like 5)
- COMT (catechol-O-methyltransferase)
- CRH (corticotropin releasing hormone)
- CYP2D6 (cytochrome P450 family 2 subfamily D member 6 (gene/pseudogene))
- DRD4 (dopamine receptor D4)
- ESR1 (estrogen receptor 1)
- GABRA1 (gamma-aminobutyric acid type A receptor subunit alpha1)
- GABRA4 (gamma-aminobutyric acid type A receptor subunit alpha4)
- GABRD (gamma-aminobutyric acid type A receptor subunit delta)
- GRP (gastrin releasing peptide)
- GRPR (gastrin releasing peptide receptor)
- HMOX1 (heme oxygenase 1)
- HPGD (15-hydroxyprostaglandin dehydrogenase)
- KCNMA1 (potassium calcium-activated channel subfamily M alpha 1)
- MC4R (melanocortin 4 receptor)
- MPZ (myelin protein zero)
- NPY2R (neuropeptide Y receptor Y2)
- PRKCA (protein kinase C alpha)
- PTPRZ1 (protein tyrosine phosphatase receptor type Z1)
- RACK1 (receptor for activated C kinase 1)
- RAG1 (recombination activating 1)
- RAG2 (recombination activating 2)
- ROR2 (ROR family WNT receptor 2)
- SCN1A (sodium voltage-gated channel alpha subunit 1)
- SRC (SRC proto-oncogene, non-receptor tyrosine kinase)
- SYK (spleen associated tyrosine kinase)
- TRA (T cell receptor alpha locus)
- TRB (T cell receptor beta locus)
- TRPV1 (transient receptor potential cation channel subfamily V member 1)
- TXN (thioredoxin)
- WNT3A (Wnt family member 3A)

Gene list: tonic
